Meningitis, Pneumococcal
Homo sapiens, Enrichr library DisGeNET

Set type: genes associated with a disease
Resource: https://www.disgenet.org

Genes (28):
- TLR2 (toll like receptor 2)
- IL1A (interleukin 1 alpha)
- STS (steroid sulfatase)
- MBL2 (mannose binding lectin 2)
- CTSB (cathepsin B)
- IRAK4 (interleukin 1 receptor associated kinase 4)
- MBL3P (mannose-binding lectin family member 3, pseudogene)
- PRF1 (perforin 1)
- CASP1 (caspase 1)
- SFTPA2 (surfactant protein A2)
- BCL2 (BCL2 apoptosis regulator)
- LAMC2 (laminin subunit gamma 2)
- C5AR1 (complement C5a receptor 1)
- MIF-AS1 (MIF antisense RNA 1)
- IL1B (interleukin 1 beta)
- CSF2 (colony stimulating factor 2)
- THPO (thrombopoietin)
- MMP9 (matrix metallopeptidase 9)
- NLRP3 (NLR family pyrin domain containing 3)
- ATN1 (atrophin 1)
- CASP3 (caspase 3)
- SERPINE1 (serpin family E member 1)
- C5 (complement C5)
- FST (follistatin)
- PYCARD (PYD and CARD domain containing)
- MIF (macrophage migration inhibitory factor)
- CPB2 (carboxypeptidase B2)
- SFTPA1 (surfactant protein A1)
